serotonin receptor activity (GO:0099589)
Caenorhabditis elegans, WormEnrichr library GO Molecular Function 2018

Set type: genes annotated to a Gene Ontology molecular function

Genes (16):
- dop-5 (G-protein coupled receptors family 1 profile domain-containing protein)
- gar-1 (G-protein coupled receptors family 1 profile domain-containing protein;putative muscarinic acetylcholine receptor gar-1)
- ser-1 (G-protein coupled receptors family 1 profile domain-containing protein)
- dop-4 (Dopamine receptor 4)
- dop-1 (Dopamine receptor 1)
- ser-3 (G-protein coupled receptors family 1 profile domain-containing protein)
- octr-1 (G-protein coupled receptors family 1 profile domain-containing protein)
- gar-3 (Muscarinic acetylcholine receptor gar-3)
- ser-6 (G-protein coupled receptors family 1 profile domain-containing protein)
- dop-2 (Dopamine receptor 2)
- mod-1 (Serotonin-gated chloride channel mod-1)
- ser-7 (G-protein coupled receptors family 1 profile domain-containing protein)
- gar-2 (G-protein coupled receptors family 1 profile domain-containing protein;Muscarinic acetylcholine receptor gar-2)
- dop-6 (G-protein coupled receptors family 1 profile domain-containing protein)
- tyra-3 (G-protein coupled receptors family 1 profile domain-containing protein)
- ser-4 (G-protein coupled receptors family 1 profile domain-containing protein)
